# positive regulation of DNA-templated transcription initiation

Organism: Pseudomonas aeruginosa PAO1
Source: Gene Ontology annotations
Aspect: biological process
Evidence codes: IDA direct assay

Any process that activates or increases the frequency, rate or extent of DNA-templated transcription initiation.

Genes annotated directly (1):
- exsA (exoenzyme S transcriptional regulator ExsA): involved in, IDA PMID:24142246

Identifier: GO:2000144
Synonyms: positive regulation of DNA-dependent transcription, initiation; positive regulation of DNA-templated transcription, initiation; positive regulation of initiation of DNA-dependent transcription; positive regulation of transcription initiation, DNA-dependent
Parent terms: is a positive regulation of DNA-templated transcription; is a regulation of DNA-templated transcription initiation
Regulates: positively regulates DNA-templated transcription initiation
